Organism: Sus scrofa
Source: Gene Ontology annotations
Aspect: biological process
Evidence codes: IEA electronic annotation

Genes annotated directly (2):
- GATA1 (GATA binding protein 1): involved in, IEA
- STAT5A (signal transducer and activator of transcription 5A): involved in, IEA

GO term: eosinophil differentiation
The process in which a relatively unspecialized myeloid precursor cell acquires the specializes features of an eosinophil.
Identifier: GO:0030222
Synonyms: eosinophil cell differentiation
Parent terms: is a granulocyte differentiation; is a cell development
Child terms with annotated genes: eosinophil fate commitment (1)
